developmental and epileptic encephalopathy 103
Homo sapiens, Rat Genome Database disease ontology annotations

A developmental and epileptic encephalopathy characterized by onset of various types of seizures in the first year of life that has material basis in heterozygous mutation in the KCNC2 gene on chromosome 12q21.

Identifier: DOID:0070389
Synonyms: DEE103; early infantile epileptic encephalopathy 103; KCNC2-RELATED DISORDER
Parent terms: is a autosomal dominant disease; is a developmental and epileptic encephalopathy
Evidence codes: IAGP association of genotype and phenotype

Genes annotated directly (1):
- KCNC2 (potassium voltage-gated channel subfamily C member 2): IAGP from ClinVar; IAGP from OMIM; IAGP from ClinVar PMID:25741868; 2 more
